Organism: Rattus norvegicus
Source: miEAA, GO Annotations indirect mature

microRNAs (1):
rno-miR-130b-3p

microRNA set: Met1-linked polyubiquitin deubiquitinase activity (GO:0061815)
